Organism: Homo sapiens
Source: ChEA3 tissue library, retina
Content: genes co-expressed with the factor in samples of this tissue

Co-expressed genes (300):
ZNF879, UBXN10, RP11-694I15.7, KCNA3, EPM2A, ZNF572, ZNF678, THAP9, ST7L, TPTE2P5, SUGT1P3, AGBL3, ARHGEF33, ZNF595, ANKRD31, QTMAN, ZNF141, RMND5A, AASDH, AP000641.1, CYP7B1, ZNF454, CENPC, ZNF660, SEC22A,
CRBN, ZNF502, PPP1R9A, SPATA1, GRM8, HDAC1P2, ZFP2, TTC32, ZNF268, RP11-863K10.4, KBTBD7, RP11-213G2.3, FAM185A, PTPN4, HADHAP1, WNT10A, KBTBD6, SEPSECS, PRR4, ZNF644, LRGUK, ZNF354C, METTL14, PMCHL2, GUSBP2,
ZNF484, AC006042.8, RP11-74E24.2, RGS22, ANKRD20A2P, ACVR2A, GXYLT1P3, OR2AK2, NLRP14, ZNF214, SUGT1, ZNF510, RP11-467H10.1, WDR33, MAP10, OXNAD1, TPTE2P1, PDIK1L, PRH2, RP11-175B9.2, AUH, RP3-344J20.1, GAPDHP42, GPR22, NECAP1P2,
ACTG1P18, PCDHA13, TIGD3, ZNF596, PCM1, STXBP5L, ZFP37, PPIL6, SNTG1, PAPOLG, NAA35, FBXL4, VDAC2P2, ANKRD26, RP11-136C24.3, TAF13P2, PTP4A2P2, CWF19L2, ZNF138, RP11-10G15.4, CCDC121, BTG1P1, ZBED8, CBX5P1, RP11-311B14.1,
FAM89A, GPAT2, ZNF398, TMEM244, ZNF438, OR2L6P, RP11-174C7.3, CNOT6L, ZNF292, HMGB1P41, ZDHHC21, OSGEPL1, ZNF638, N4BP2, DCP2, ERCC6L2, TTC23L, TATDN3, GDPD4, PHB1P4, ANGPTL1, ARMC8, RP11-576C12.1, ZBTB11, FZD3,
HMBOX1, ATAD2B, RP11-673D15.7, SP4, LRRC34, RASGEF1B, PNPT1P1, TRMT10B, AC073109.2, LCORL, PRSS51, PGBD4P3, RP11-342L8.2, RP11-480I12.2, TMEM161B, ALMS1P1, AC125232.1, CTC-303L1.1, TAS2R46, PHF3, POU2F1, STON1-GTF2A1L, ATM, RSBN1L, PCDHA11,
TUBA5P, ATP1B1P1, DEUP1, WDR35, AF131215.1, COG2, AC006994.1, RP11-606P2.1, STRBP, KRT17P8, VPS54, TET1, PLCL2, SLC10A4, SDHAP3, SCRN3, RP11-369K16.1, NR1I3, ANGEL2, CCDC89, RP11-46A10.6, TRIM60P18, SLC2A3P2, STX19, ZXDC,
TAS2R20, RADIL, ZNF33B, LRRTM3, AC002429.4, GIN1, ZBED8L, OSBPL9P4, BTF3P12, ZNF10, RP11-553K23.2, RP11-486G15.1, AC007790.4, RP3-453I5.2, ASAH2, NSUN3, MAEL, RP11-174F8.1, SCAND3P1, KRT18P63, ZBTB37, RP11-712B9.6, TAF9BP1, RP11-159H10.4, LRRC70,
SNRPGP18, YAF2, RBM12B, ZBTB44, RP4-777O23.3, TAS2R12P, ZC3H10, THAP12P2, CRB1, OTUD4P1, ZFAND4, HFM1, PCDHA5, RP11-441M10.1, RP11-631M21.7, RLF, FBXO38, RP11-476C8.2, MARCHF1, PCDHGB9P, MRPL22P1, GS1-165B14.2, ZNF620, PHB1P13, AKT3,
TTLL11, SCYL3, KIAA1958, FRYL, RP11-87O11.1, ZKSCAN7, PON1, ZMYM2, AC074367.1, GUSBP4, TADA1, TOP2B, FNBP1P1, LRRIQ4, NBEA, RPL18P10, ZNF12, CSTF2T, FABP7P1, AC140076.1, MRLN, GPR21, PIGFP2, RP11-1036F1.1, NDUFB4P6,
ATP6V1G1P4, AP000857.2, XPA, PCDHA3, CTD-2530H12.5, KIF27, RPS20P5, CEP350, RP1-28C20.1, KLHL32, ARL14EP, RSBN1, ZPBP2, OR9R1P, TAS2R64P, MATCAP2, C10orf105, ZNF883, RP11-568G11.4, COX7CP1, ALG10, TTC21B, RP11-477E3.2, DDX10P1, PSAPL1,
ZGRF1, ACMSD, PIK3R4, STKLD1, PPP4R3B, AC009474.1, TAS2R19, AC007000.10, ZNF197, RP11-573M3.3, ACTG1P1, SNX13, ANKRD36, SPINK7, PCDHA8, HLA-Z, HMX1, RP11-420K10.1, GDI2P2, RP3-415N12.1, TAS2R13, ADGRB3, ZNF669, C1QTNF3-AMACR, CXCR6

Transcription factor: ZSCAN31 (zinc finger and SCAN domain containing 31)
